# Lyrm9

Organism: Mus musculus
Source: miEAA, miRTarBase mature

microRNAs (11):
mmu-miR-103-3p mmu-miR-107-3p mmu-miR-10a-5p mmu-miR-10b-5p mmu-miR-192-5p mmu-miR-215-5p mmu-miR-297a-5p mmu-miR-3090-3p mmu-miR-339-5p mmu-miR-3473c mmu-miR-466l-3p
